cardiomyopathy, dilated;
Homo sapiens, Harmonizome dataset GAD Gene-Disease Associations

Set type: disease
Association: gene-disease associations curated from genetic association studies
Measurement: genetic association by data aggregation from genome-wide association and other genetic association studies

Genes (10):
- ADRB2 (adrenoceptor beta 2)
- ANKRD1 (ankyrin repeat domain 1)
- CHRM2 (cholinergic receptor muscarinic 2)
- LMNA (lamin A/C)
- ADRA2C (adrenoceptor alpha 2C)
- DSC2 (desmocollin 2)
- EGFR (epidermal growth factor receptor)
- ADRB1 (adrenoceptor beta 1)
- IL2 (interleukin 2)
- DSG2 (desmoglein 2)
